Organism: Homo sapiens
Source: Probes & Drugs

Targets (16):
- ADRA2A (adrenoceptor alpha 2A): biochemical pActivity 5.11
- NFKB1 (nuclear factor kappa B subunit 1): biochemical pActivity 5.3
- ADRA2B (adrenoceptor alpha 2B): biochemical pActivity 5.11
- HTR2C (5-hydroxytryptamine receptor 2C): biochemical pActivity 5.66
- TSHR (thyroid stimulating hormone receptor): biochemical pActivity 5.2
- TGR: biochemical pActivity 4.35
- HSD17B10 (hydroxysteroid 17-beta dehydrogenase 10): biochemical pActivity 4.6
- CYP1A2 (cytochrome P450 family 1 subfamily A member 2): biochemical pActivity 5.5
- LMNA (lamin A/C): biochemical pActivity 8.25
- THRB (thyroid hormone receptor beta): biochemical pActivity 8.85
- HTR2A (5-hydroxytryptamine receptor 2A): biochemical pActivity 5.58
- CYP2D6 (cytochrome P450 family 2 subfamily D member 6 (gene/pseudogene)): biochemical pActivity 4.9
- PMP22 (peripheral myelin protein 22): biochemical pActivity 4.52
- PTPN11 (protein tyrosine phosphatase non-receptor type 11): biochemical pActivity 4.75
- ADRA2C (adrenoceptor alpha 2C): biochemical pActivity 5.11
- RECQL (RecQ like helicase): biochemical pActivity 5.45

Compound: PD015498
